GO term: 3',5'-cyclic-nucleotide phosphodiesterase activity
Species: Rattus norvegicus
Database: Gene Ontology annotations
Description: Catalysis of the reaction: a nucleoside 3',5'-cyclic phosphate + H2O = a nucleoside 5'-phosphate.
Identifier: GO:0004114
Synonyms: 3',5' cyclic-nucleotide phosphodiesterase activity
Parent terms: is a cyclic-nucleotide phosphodiesterase activity
Child terms with annotated genes: 3',5'-cyclic-AMP phosphodiesterase activity (23); 3',5'-cGMP-stimulated cyclic-nucleotide phosphodiesterase activity (3); 3',5'-cGMP-inhibited cyclic-nucleotide phosphodiesterase activity (1); 3',5'-cyclic-GMP phosphodiesterase activity (21)
Aspect: molecular function
Evidence codes: EXP inferred from experiment; IEA electronic annotation; ISO sequence orthology; ISS sequence or structural similarity

Genes annotated directly (9):
- Pde3b (phosphodiesterase 3B): enables, EXP PMID:9631240; IEA; ISO
- Pde1b (phosphodiesterase 1B): enables, EXP PMID:1326532; IEA; ISO
- Pde1a (phosphodiesterase 1A): enables, IEA; ISO
- Pde5a (phosphodiesterase 5A): enables, IEA; ISO
- Pde3a (phosphodiesterase 3A): enables, IEA; ISS; ISO
- Pde10a (phosphodiesterase 10A): enables, EXP PMID:10583409; EXP PMID:14752115; IEA; ISO
- Pde4d (phosphodiesterase 4D): enables, IEA; ISO
- Pde1c (phosphodiesterase 1C): enables, EXP PMID:7568196; IEA; ISO
- Pde2a (phosphodiesterase 2A): enables, IEA; ISS; ISO

Genes annotated directly: enables, IEA (14):
Pde11a Pde4a Pde4b Pde4c Pde6a Pde6b Pde6c Pde6g Pde6h Pde7a Pde7b Pde8a Pde8b Pde9a

Further genes annotated to more specific terms (2):
- Prune1 (prune exopolyphosphatase 1)
- Enpp1 (ectonucleotide pyrophosphatase/phosphodiesterase 1)
